Relations of Homo sapiens IRS1 in curated interaction databases, through Pathway Commons

IRS1 interacts with ABI2 (HPRD) [PMID 11018022]; AKT1 (BioGRID/HPRD) [PMID 10497255, 17640984]; ALK (IntAct/BioGRID/HPRD) [PMID 9174053, 14968112]; AP3S1 (BioGRID/HPRD) [PMID 9792713]; APP (BioGRID) [PMID 21832049]; ARF6 (DIP) [PMID 17167487]; ATG16L1 (BioGRID) [PMID 37689310]; ATP2A1 (HPRD) [PMID 9295312]; ATP2A2 (HPRD) [PMID 9295312]; ATP2A3 (HPRD) [PMID 12524443]; ATPAF1 (BioGRID) [PMID 35831314]; BCAR3 (IntAct/BioGRID) [PMID 25814554]; BCL2 (BioGRID) [PMID 10679027]; BCL2L1 (BioGRID) [PMID 10679027]; BCR (HPRD) [PMID 12560071]; BTRC (BioGRID) [PMID 30240640]; CAV1 (HPRD) [PMID 15003536]; CBL (BioGRID) [PMID 10854852, 29729186]; CBLB (BioGRID) [PMID 16734387, 29729186]; CD2AP (BioGRID) [PMID 29729186]; CD36 (BioGRID) [PMID 29269414]; CDH1 (HPRD) [PMID 11035789]; CHUK (BioGRID/HPRD) [PMID 12351658]; CIAO1 (BioGRID) [PMID 37689310]; CSNK1A1 (BioGRID) [PMID 30240640].
IRS1 interacts with CSNK2A1 (HPRD) [PMID 8349691]; CSNK2A2 (BioGRID) [PMID 30240640]; CSNK2B (BioGRID/HPRD) [PMID 8349691, 30240640]; CUL1 (BioGRID) [PMID 30240640]; CUL3 (BioGRID) [PMID 31515271]; CUL7 (BioGRID) [PMID 18498745, 29269414]; CYTH2 (IntAct/DIP) [PMID 17167487]; CYTH3 (IntAct/DIP) [PMID 17167487]; DDR1 (IntAct) [PMID 17721511]; DLG1 (BioGRID) [PMID 35831314]; DMBT1 (IntAct) [PMID 10101009]; DVL2 (BioGRID) [PMID 24616100]; DYRK1A (BioGRID) [PMID 30773093]; EGFR (IntAct/BioGRID) [PMID 16273093]; EGLN3 (IntAct/BioGRID) [PMID 26972000]; EIF4E (IntAct) [PMID 23770097]; ERBB2 (IntAct/BioGRID) [PMID 16273093]; ESR1 (BioGRID) [PMID 12821935]; ESR2 (BioGRID) [PMID 29509190]; FAIM (BioGRID) [PMID 35831314]; FBXO25 (BioGRID) [PMID 23940030]; FBXW11 (BioGRID) [PMID 30240640]; FBXW8 (BioGRID) [PMID 18498745, 23045529, 33854235]; FER (HPRD) [PMID 11006284]; FES (HPRD) [PMID 10856136].
IRS1 interacts with FYN (BioGRID/HPRD) [PMID 8631859, 19888448, 29269414]; GDI1 (BioGRID) [PMID 35831314]; GLB1 (BioGRID) [PMID 35831314]; GRB10 (BioGRID) [PMID 8621530, 12783867]; GRB14 (HPRD) [PMID 9748281]; GRB2 (IntAct/DIP/BioGRID/HPRD) [PMID 7486683, 7488107, 7629070, 7862167, 8388384, 8491186 and 8 more]; GSK3B (BioGRID) [PMID 29526746]; HDAC2 (BioGRID) [PMID 15522123]; HSPD1 (BioGRID) [PMID 25667086]; IGF1R (BIND/IntAct/BioGRID/HPRD) [PMID 7541045, 7559507, 8776723, 8895367, 10026153, 10082579 and 2 more]; IKBKB (BioGRID) [PMID 12351658]; IKBKG (HPRD) [PMID 12351658]; IL4R (BIND/IntAct/HPRD) [PMID 7935368, 8124718, 8599766, 9181473]; INSR (BIND/IntAct/DIP/BioGRID/HPRD) [PMID 7499194, 7935368, 8626379, 8662806, 10026153, 10455177 and 5 more]; IRS2 (BioGRID) [PMID 12554758]; JAK1 (BioGRID/HPRD) [PMID 7499365, 7544789, 9492017, 10358772, 11162588]; JAK2 (BioGRID/HPRD) [PMID 9492017, 11208867, 12674509, 12960006, 15316008, 17565041]; JAK3 (BioGRID/HPRD) [PMID 7499365, 9233603, 10358772]; KHDRBS1 (BioGRID) [PMID 8175658, 11604231, 22005517, 35831314]; KLHL13 (BioGRID) [PMID 31515271]; KLHL9 (BioGRID) [PMID 31515271]; LAMTOR3 (BioGRID) [PMID 35831314]; LRPAP1 (BioGRID) [PMID 35831314]; LRRK2 (IntAct) [PMID 24947832]; MAPK1 (HPRD) [PMID 16131083].
IRS1 interacts with MAPK3 (BioGRID) [PMID 17640984]; MAPK8 (BioGRID/HPRD) [PMID 10722755, 11606564, 12417588]; MAPK9 (HPRD) [PMID 12417588]; MFAP4 (BioGRID) [PMID 10542261]; MTOR (BioGRID/HPRD) [PMID 11287630, 16354680, 30240640]; NCK2 (BioGRID) [PMID 9843575]; NEDD4 (BioGRID) [PMID 19953087]; NIBAN2 (BioGRID) [PMID 35831314]; NISCH (BioGRID) [PMID 11912194]; NPM1 (IntAct/HPRD) [PMID 8633037, 14968112]; NTRK1 (HPRD) [PMID 11147812]; NUMB (IntAct/BioGRID) [PMID 25814554]; PABPC1 (IntAct) [PMID 23770097]; PASK (BioGRID) [PMID 9761740]; PDPK1 (HPRD) [PMID 15802620]; PELI1 (IntAct/BioGRID) [PMID 25814554]; PELI2 (BioGRID) [PMID 34674267]; PIK3CA (IntAct/BioGRID) [PMID 12933652, 14511371, 16150444, 16354680, 23604317, 23643389 and 3 more]; PIK3CB (BioGRID) [PMID 23604317, 29526746]; PIK3R1 (IntAct/DIP/BioGRID) [PMID 1334490, 1381348, 7486683, 7499365, 7659087, 7680095 and 44 more]; PIK3R2 (BIND/BioGRID/HPRD) [PMID 7499365, 7862167, 9624169, 10358772, 11120660, 11172806 and 9 more]; PIK3R3 (IntAct/BioGRID/HPRD) [PMID 7542745, 9415396, 10417350, 25814554]; PLCG2 (BioGRID) [PMID 22974441]; PRKCD (BioGRID/HPRD) [PMID 12031982, 15516986]; PRKCG (HPRD) [PMID 15364919].
IRS1 interacts with PRKCQ (HPRD) [PMID 15364919]; PRKCZ (HPRD) [PMID 11063744]; PTK2 (BioGRID/HPRD) [PMID 9822703]; PTK6 (BIND) [PMID 15870689]; PTPN1 (IntAct/BioGRID/HPRD) [PMID 10660596, 11579209]; PTPN11 (IntAct/BioGRID/HPRD) [PMID 7513703, 8505282, 9535915, 9756938, 10358772, 11781100 and 2 more]; PTPRD (IntAct/BioGRID) [PMID 22305495]; PTPRF (BioGRID/HPRD) [PMID 8995282, 10660596]; PTPRU (BioGRID) [PMID 11781100]; RAD51 (BioGRID/HPRD) [PMID 14559999]; RNF123 (BioGRID) [PMID 29676528]; RNF4 (BioGRID) [PMID 29180619]; RPRD1A (BioGRID) [PMID 35831314]; RPS6KB1 (BioGRID) [PMID 18498745, 23045529]; RPTOR (BioGRID/HPRD) [PMID 16354680, 19561084, 30240640]; SFN (IntAct/BioGRID) [PMID 15778465, 36931259]; SH2B1 (BioGRID) [PMID 15316008, 22974441]; SHC1 (BIND/HPRD) [PMID 7499194, 9202037]; SIK2 (HPRD) [PMID 12624099]; SIRT1 (IntAct/BioGRID) [PMID 17901049, 21241768]; SMAD3 (IntAct/BioGRID) [PMID 18729074]; SOCS1 (BioGRID/HPRD) [PMID 12228220, 17276034, 29991678]; SOCS3 (BioGRID/HPRD) [PMID 12228220, 15514089]; TOP3B (BioGRID) [PMID 35748872]; TRAF4 (BioGRID) [PMID 33991522].
IRS1 interacts with TRIM29 (BioGRID) [PMID 35831314]; TRIM72 (BioGRID) [PMID 27810898, 29884820, 32055715, 36337049]; TUB (HPRD) [PMID 10455176]; TYK2 (HPRD) [PMID 8550573]; UBC (BioGRID) [PMID 23045529]; UBTF (BioGRID/HPRD) [PMID 12554758, 17332342]; UNC13D (BioGRID) [PMID 35831314]; USP9X (BioGRID) [PMID 30338032]; VIRMA (BioGRID) [PMID 29507755]; YWHAB (IntAct/BioGRID/HPRD) [PMID 9422753, 28514442, 30240640, 33961781]; YWHAE (BIND/IntAct/BioGRID/HPRD) [PMID 9111084, 9312143, 30240640, 36931259]; YWHAG (IntAct/BioGRID/HPRD) [PMID 15324660, 28514442, 30240640, 33961781, 36931259]; YWHAH (IntAct/BioGRID) [PMID 11969417, 28514442, 30240640, 33961781, 36931259]; YWHAQ (IntAct/BioGRID) [PMID 30240640, 36931259]; YWHAZ (BioGRID/HPRD) [PMID 9312143, 30240640]; ZDHHC18 (BioGRID) [PMID 30658672]; ZDHHC23 (BioGRID) [PMID 30658672]; ZRANB1 (BioGRID) [PMID 35944360].
IRS1 is in a complex with INSR (CORUM) [PMID 11604231, 11897402, 16307172, 16998536, 17097148, 17988211]; KHDRBS1 (CORUM) [PMID 11604231]; PIK3R1 (CORUM) [PMID 11604231, 11897402, 16621671, 17097148].